dilated cardiomyopathy 1R
Homo sapiens, Alliance of Genome Resources disease annotations

A dilated cardiomyopathy that has material basis in mutation in the ACTC1 gene on chromosome 15q14.

Identifier: DOID:0110456
Synonyms: CMD1R
Parent terms: is a autosomal dominant disease; is a dilated cardiomyopathy
Evidence codes: IAGP association of genotype and phenotype; IEA electronic annotation

Associated genes (1):
- ACTC1 (actin alpha cardiac muscle 1): implicated, IAGP | implicated via orthology, IEA based on Actc1 (Mmu)
